# NILE RED

Organism: Homo sapiens
Source: Probes & Drugs

Targets (5):
- KMT2A (lysine methyltransferase 2A): biochemical pActivity 5.52
- MEN1 (menin 1): biochemical pActivity 5.52
- NPC1 (NPC intracellular cholesterol transporter 1): biochemical pActivity 6.25
- POLB (DNA polymerase beta): biochemical pActivity 5.0
- RAB9A (RAB9A, member RAS oncogene family): biochemical pActivity 5.95
